# ganglioside catabolic process

Organism: Macaca mulatta
Source: Gene Ontology annotations
Aspect: biological process
Evidence codes: IBA biological aspect of ancestor; IEA electronic annotation

The chemical reactions and pathways resulting in the breakdown of ganglioside, a ceramide oligosaccharide carrying, in addition to other sugar residues, one or more sialic residues.

Genes annotated directly (3):
- GLB1 (galactosidase beta 1): involved in, IEA
- HEXA (hexosaminidase subunit alpha): involved in, IEA; IBA
- NEU1 (neuraminidase 1): involved in, IBA

Genes annotated directly: involved in, IBA; IEA (5):
GM2A, HEXB, NEU2, NEU3, NEU4

Identifier: GO:0006689
Synonyms: ganglioside breakdown; ganglioside catabolism; ganglioside degradation
Parent terms: is a ganglioside metabolic process; is a glycosphingolipid catabolic process; is a ceramide catabolic process
